alphav-beta3 integrin-PKCalpha complex
Homo sapiens, Gene Ontology annotations

A protein complex that consists of an alphav-beta3 integrin complex bound to protein kinase C alpha.

Identifier: GO:0035866
Synonyms: alphav-beta3 integrin-PKCa complex; alphav-beta3 integrin-protein kinase C alpha complex
Parent terms: is a plasma membrane protein complex
Aspect: cellular component
Evidence codes: IDA direct assay; IEA electronic annotation; ISS sequence or structural similarity; NAS non-traceable author statement

Genes annotated directly (3):
- ITGAV (integrin subunit alpha V): part of, NAS PMID:16014375
- ITGB3 (integrin subunit beta 3): part of, IDA PMID:16014375; IEA
- PRKCA (protein kinase C alpha): part of, ISS (part of osteoclast)
